Organism: Homo sapiens
Source: Enrichr library Enrichr Submissions TF-Gene Coocurrence
Set type: genes that most often occur with a transcription factor in gene lists submitted by users
Resource: http://amp.pharm.mssm.edu/Enrichr

Genes (299):
ZNF608, ENPP2, HOOK3, DUSP5, BPTF, DDR2, VSIG2, TXNIP, VIM, ZEB1, DDIT4, ZNF260, CRIM1, RESF1, SORL1, ARID5B, ZNF253, FANCA, BEX4, TMT1A, ZNF518A, FOXP1, FN1, ID4, ZNF431,
CXCL10, NIBAN1, KIF20B, LRIG1, PRKAA2, ZNF107, ZC3H6, SLC2A3, ATP1B1, BAZ2B, CENPE, ZFP14, ZNF675, AURKB, ZNF429, ASPM, GCA, RFX3, ANXA1, ZNF680, PHLDA1, GCNT1, TIMP3, DLC1, NUAK1,
GJA1, ZBTB16, MBTD1, ZNF254, HHAT, NFE2L3, FLRT3, GPM6B, C3, PRKCSH, MCM6, RORA, HECA, ZNF711, DMTF1, POLR2D, LPL, DUSP1, SLC12A2, MELK, POLR1G, EGR1, DMD, KIT, RETREG1,
TRAF3, MAP1B, MEF2C, COLEC11, NEGR1, ZNF292, PEG10, CYP21A2, CADPS2, ARHGAP42, ZNF320, CCN1, SOX4, HMGCS1, ZFP30, ZNF493, MYC, TNC, TCF4, ROBO1, ZNF506, ITGA6, DAB2, HOOK1, TMEM47,
MLF2, SATB1, PTPRM, PDE4B, ZSCAN18, IFI44, HMOX1, PXDN, ZNF667, ZNF83, CDKN1A, ZNF737, NBEA, SGK3, MYB, INTS6, CCL2, IFIT3, PBX1, CPA4, CAVIN2, PRG2, FGFR1, NFIB, LYZ,
ZNF738, EFEMP1, TTK, SERPINB8, PDPK1, ADD3, ATOSA, PTPN13, LPAR1, NDRG1, PKN1, ZNF606, LIFR, F3, ITGB8, NR4A1, NCOA3, ZFP82, CREBRF, ZNF528, ERBIN, ABAT, HOOK2, ENC1, ZNF430,
GPI, ABCB1, CHEK2, ZNF708, RRM2, ITM2C, RFX7, ZNF117, PIK3R3, SESN3, PRKACB, SEMA6A, PCDHB16, INSIG1, ZNF682, PRNP, EDIL3, ZNF273, OSER1, VAV3, ZNF28, ZNF160, NREP, GUCY1A1, MELTF,
ITM2A, GASK1B, PIGU, CDK6, BHLHE40, IGF2BP3, MME, IGFBP5, ZNF486, ZNF415, ENPP5, SMC2, CYP1B1, ZNF681, ATP8A1, CTDSP2, F2R, ATRX, PDE4DIP, LRP6, DPYSL2, SMIM29, HDAC9, SALL2, ARHGAP5,
MSH2, ZNF138, DUSP6, THBS1, ZNF141, FZD9, SLC47A1, ZNF626, FAR2, MAP2, SSBP2, SOCS2, MYO5C, PGAP1, FOS, SYTL2, ZNF33A, BMP2, ZBTB20, ADAMTS1, MTUS1, GBP2, ARRDC3, TINAGL1, JUN,
EPHA4, CD44, DUSP4, PPP1R9A, ALCAM, ID2, RAB27B, PROM1, CCND2, CCN2, ZNF100, ETV1, CELSR1, ZNF85, CYBRD1, DNMT3A, TSC22D3, TCF7L2, POLR1B, NR3C2, TNRC6B, RGS2, TENT5A, ABCA1, NRIP1,
VCAN, CLU, SYT1, TRPS1, IQGAP2, TRIM2, TGFB2, ZNF347, ZNF91, KAT6B, CXCR4, PTP4A3, SPP1, CCND1, PIK3R1, PDK4, FAT1, CA2, ANK3, NRCAM, ZNF92, TET1, XAF1, CHD6, TOX,
POPDC1, PTEN, MYEF2, SGK1, AASS, SYNE1, BCL11A, IFI44L, ZNF93, SOAT2, ZNF439, SELENOP, PLCB4, COL5A2, ID1, ZNF257, NEDD4L, AHR, LCOR, LGALSL, ZNF610, MKI67, SLIT2, FLRT2

Set: ZNF43
